Disease: syndromic X-linked intellectual disability Siderius type
Species: Mus musculus
Database: Rat Genome Database disease ontology annotations
Description: A syndromic X-linked intellectual disability characterized by mild to moderate intellectual disability, long face and a broad nasal tip with in some cases cleft lip/palate, preaxial polydactyly and cryptorchidism that has material basis in mutation in the PHF8 gene on chromosome Xp11.22.
Identifier: DOID:0060812
Synonyms: MRXSSD; PHF8-related condition; Siderius Hamel syndrome; Siderius X-linked mental retardation syndrome; syndromic X-linked intellectual developmental disorder, Siderius type; syndromic X-linked mental retardation, Siderius type
Parent terms: is a syndromic X-linked intellectual disability; is a X-linked recessive disease; is a syndrome
Evidence codes: IAGP association of genotype and phenotype; ISO sequence orthology

Genes annotated directly (1):
- Phf8 (PHD finger protein 8): IAGP from MouseDO; ISO from CTD; ISO from OMIM; 1 more
